# ACA codon-amino acid adaptor activity

Organism: Candida parapsilosis CDC317
Source: Gene Ontology annotations
Aspect: molecular function
Evidence codes: ISM sequence model

A triplet codon-amino acid adaptor activity that recognizes an ACA codon.

Genes annotated directly (3):
- tT(UGU)2: enables, ISM PMID:9023104
- tT(UGU)1: enables, ISM PMID:9023104
- tT(UGU)3mt: enables, ISM PMID:9023104

Identifier: GO:0033439
Parent terms: is a triplet codon-amino acid adaptor activity
